fluoxetine
Homo sapiens, Harmonizome dataset Guide to Pharmacology Chemical Ligands of Receptors

A aromatic ether consisting of 4-trifluoromethylphenol substituted on oxygen by a 3-(methylamino)-1-phenylpropyl group. (Chemical Entities of Biological Interest Ontology, CHEBI_5118)

Link: http://www.guidetopharmacology.org/GRAC/LigandDisplayForward?ligandId=203
Set type: ligand (chemical)
Association: receptor-ligand (chemical) associations by expert curation
Measurement: association by literature curation

Genes (8):
- ANO1 (anoctamin 1)
- HTR2A (5-hydroxytryptamine receptor 2A)
- HTR2B (5-hydroxytryptamine receptor 2B)
- HTR2C (5-hydroxytryptamine receptor 2C)
- HTR6 (5-hydroxytryptamine receptor 6)
- KCNC1 (potassium voltage-gated channel subfamily C member 1)
- KCNJ6 (potassium inwardly rectifying channel subfamily J member 6)
- SLC6A4 (solute carrier family 6 member 4)
